Organism: Homo sapiens
Source: ChEA3 tissue library, brain
Content: genes co-expressed with the factor in samples of this tissue

Co-expressed genes (300):
PRKAR1B, CPLX1, NRGN, SYN1, FBXL16, DMTN, SNCB, CEND1, PRRT1, KCNAB2, HCN2, RUNDC3A, SLC17A7, FAIM2, DGKZ, PNMA8B, FKBP8, TMEM59L, ASPNAT, LYNX1, ABHD8, RAB3A, PHYHIP, PACSIN1, SCAMP5,
TOLLIP, TLE5, MAPRE3, SLC22A17, PSD, PRKCG, JPH3, PIP5K1C, EEF1A2, AGAP3, CA11, CBX7, KLC2, FBXO44, SEPTIN5, PANX2, IQSEC2, ARHGDIG, SCN1B, MAP3K10, UNC5A, NCDN, WBP2, NBL1, YPEL3,
SNPH, AJM1, MAPK8IP2, DIRAS1, IQSEC3, SLC25A23, CDK5R2, RNF208, GRK2, KIFC2, SIRPA, CAMK2B, CAMTA2, KNDC1, KCNJ4, BRSK1, THY1, RP5-1187M17.10, VAMP2, SLC8A2, CLIP3, CALY, RPH3A, ITPK1, CEP170B,
MT-ND1, HAPLN4, LGI3, SULT4A1, KCNH3, NEURL1, CPLX2, KCNJ9, TUBA4A, SYNGR1, CABP1, STX1B, NAPA, SYNPO, KCNC3, SPRYD3, GABRD, SCRT1, ABTB1, DNM1, MT-ND3, HR, JPH4, DLG4, SYP,
PDZD4, FAM163B, HRH3, CDH22, SLC6A17, MGLL, PDXP, GOLGA7B, MAPK3, GNAO1, TNFSF12, TNK2, ZER1, BEGAIN, RHBDL1, SLC6A7, HPCA, CAMKK1, CAMK2N2, ITPKA, TOM1L2, STXBP1, ASPHD1, NGEF, NCS1,
VWA5B2, AC255361.1, ATP6V1G2, GIT1, RBFOX3, LMTK3, GALNT9, GRINA, MAPK8IP1, EXTL1, ARF3, ST6GALNAC6, EPHB6, GPR162, ADAP1, ADAM11, STMN3, MEF2D, PLEKHM2, PRRT2, GAS2L1, CHRM1, TPPP, PIANP, SH3GLB2,
SLC12A5, CLEC2L, B4GAT1, MAP1LC3A, FBXO41, CLSTN1, DDN, CARMIL2, TUBB4A, CRTC1, CNTNAP1, NPTXR, GSK3A, ATP6V0E2, PPFIA3, SYNGR3, CAMK2N1, RASD2, GRIN1, CTXN1, SYT7, NR1D1, MAPK8IP3, DNAJB2, OGDHL,
IQSEC1, ARHGEF4, KLHDC3, IGSF8, ZNF358, SV2A, ADGRL1, NDRG4, STAC2, PPP1R9B, TMEM151A, ATP13A2, BCL2L2, DLGAP3, CASKIN1, PPP1R12C, PNCK, CACNG3, ARHGEF25, RAPGEFL1, MINK1, PTK2B, ATP1A1, OLFM1, NHERF2,
SPOCK2, PPP2R2C, FBXO2, TMEM151B, GDI1, STX1A, ANKRD34A, MT-ND2, MTCH1, PPP2R5B, CALM3, ATP1A3, ADORA1, SCN2B, KCNF1, BTBD2, NSMF, ADGRB2, TMEM179, PALM, CAMKK2, KCNS1, YWHAH, ICAM5, CACNB1,
ENTPD6, NRXN2, UBALD1, MGAT5B, AGAP2, FXYD1, APBB1, CLSTN3, ZBTB4, TPRG1L, TMEM130, RAP1GAP, PRNP, RASGRF1, SLC25A22, ATP6V0C, PRKCZ, ENO2, PDE4A, SCAF1, RNF112, B3GAT1, TMEM240, SHISA4, SMIM45,
USF2, NOXA1, TMCC2, MT-ND4L, CHST1, CHRD, PTPA, GNG7, EPB41L1, CAMK2G, LMTK1, SHANK1, CKMT1B, THRA, SRCIN1, NRN1, NPTX1, PCSK1N, AIFM3, SH3GL2, ALDOC, VIPR1, TEF, NPDC1, CCK,
NFIC, PTGDS, REEP2, HPCAL1, KCNIP2, GABARAPL1, ATP6V0A1, NDRG2, SEZ6L2, RGS11, GABBR1, PITPNM3, KIF5A, SLC60A1, DNAJC5, TTC9B, NRSN2, SYN2, ARHGAP23, NFIX, SEMA6B, CRACDL, CBX6, KIAA0513, FAM131B

Transcription factor: MYPOP (Myb related transcription factor, partner of profilin)
